glucose transmembrane transport (GO:1904659)
Homo sapiens, miEAA, GO Annotations indirect mature

microRNAs (359):
hsa-let-7e-5p, hsa-miR-103a-3p, hsa-miR-106a-5p, hsa-miR-106b-5p, hsa-miR-107, hsa-miR-10a-5p, hsa-miR-10b-5p, hsa-miR-1179, hsa-miR-1182, hsa-miR-1200, hsa-miR-122-5p, hsa-miR-1224-3p, hsa-miR-1225-3p, hsa-miR-1226-5p, hsa-miR-1227-3p, hsa-miR-1247-3p, hsa-miR-1249-5p, hsa-miR-1252-5p, hsa-miR-1255a, hsa-miR-1255b-5p, hsa-miR-1260a, hsa-miR-1260b, hsa-miR-1262, hsa-miR-1264, hsa-miR-1266-3p,
hsa-miR-1277-5p, hsa-miR-128-3p, hsa-miR-1286, hsa-miR-129-5p, hsa-miR-1291, hsa-miR-1296-5p, hsa-miR-1297, hsa-miR-1304-5p, hsa-miR-130b-3p, hsa-miR-132-3p, hsa-miR-1321, hsa-miR-140-3p, hsa-miR-143-3p, hsa-miR-147a, hsa-miR-148a-3p, hsa-miR-148b-3p, hsa-miR-149-5p, hsa-miR-150-5p, hsa-miR-152-3p, hsa-miR-1538, hsa-miR-1587, hsa-miR-15a-5p, hsa-miR-15b-5p, hsa-miR-16-5p, hsa-miR-17-5p,
hsa-miR-181b-2-3p, hsa-miR-181b-3p, hsa-miR-1827, hsa-miR-183-5p, hsa-miR-188-3p, hsa-miR-190a-3p, hsa-miR-1914-3p, hsa-miR-1914-5p, hsa-miR-195-5p, hsa-miR-205-3p, hsa-miR-208a-5p, hsa-miR-208b-5p, hsa-miR-20a-5p, hsa-miR-20b-5p, hsa-miR-21-5p, hsa-miR-2113, hsa-miR-214-5p, hsa-miR-218-5p, hsa-miR-22-3p, hsa-miR-223-3p, hsa-miR-223-5p, hsa-miR-24-3p, hsa-miR-26a-5p, hsa-miR-26b-5p, hsa-miR-2909,
hsa-miR-29a-3p, hsa-miR-29b-3p, hsa-miR-29c-3p, hsa-miR-302c-3p, hsa-miR-3064-5p, hsa-miR-30a-3p, hsa-miR-30d-3p, hsa-miR-30e-3p, hsa-miR-3121-5p, hsa-miR-3135a, hsa-miR-3135b, hsa-miR-3148, hsa-miR-3149, hsa-miR-3153, hsa-miR-3154, hsa-miR-3156-3p, hsa-miR-3157-5p, hsa-miR-3184-3p, hsa-miR-3184-5p, hsa-miR-320a-3p, hsa-miR-324-3p, hsa-miR-331-3p, hsa-miR-335-5p, hsa-miR-33a-3p, hsa-miR-34a-5p,
hsa-miR-3529-5p, hsa-miR-3606-3p, hsa-miR-3609, hsa-miR-3611, hsa-miR-3620-5p, hsa-miR-3622a-3p, hsa-miR-3622b-3p, hsa-miR-3650, hsa-miR-3652, hsa-miR-365a-3p, hsa-miR-365b-3p, hsa-miR-3664-3p, hsa-miR-3665, hsa-miR-3674, hsa-miR-3689d, hsa-miR-379-5p, hsa-miR-383-3p, hsa-miR-3907, hsa-miR-3908, hsa-miR-3914, hsa-miR-3929, hsa-miR-3942-5p, hsa-miR-3943, hsa-miR-423-5p, hsa-miR-424-5p,
hsa-miR-4251, hsa-miR-4267, hsa-miR-4268, hsa-miR-4276, hsa-miR-4302, hsa-miR-4307, hsa-miR-4310, hsa-miR-4311, hsa-miR-4323, hsa-miR-4324, hsa-miR-4326, hsa-miR-4329, hsa-miR-4420, hsa-miR-4430, hsa-miR-4433a-3p, hsa-miR-4434, hsa-miR-4436a, hsa-miR-4438, hsa-miR-4446-5p, hsa-miR-4448, hsa-miR-4451, hsa-miR-4464, hsa-miR-4465, hsa-miR-4478, hsa-miR-4492,
hsa-miR-4496, hsa-miR-4498, hsa-miR-4499, hsa-miR-4505, hsa-miR-4510, hsa-miR-4516, hsa-miR-4524a-5p, hsa-miR-4524b-5p, hsa-miR-4531, hsa-miR-4638-5p, hsa-miR-4641, hsa-miR-4643, hsa-miR-4649-3p, hsa-miR-4650-3p, hsa-miR-4654, hsa-miR-4656, hsa-miR-466, hsa-miR-4662a-5p, hsa-miR-4675, hsa-miR-4691-3p, hsa-miR-4695-5p, hsa-miR-4701-5p, hsa-miR-4703-5p, hsa-miR-4708-5p, hsa-miR-4709-3p,
hsa-miR-4711-5p, hsa-miR-4715-3p, hsa-miR-4722-5p, hsa-miR-4739, hsa-miR-4741, hsa-miR-4742-3p, hsa-miR-4745-3p, hsa-miR-4747-3p, hsa-miR-4748, hsa-miR-4756-5p, hsa-miR-4766-3p, hsa-miR-4768-3p, hsa-miR-4769-5p, hsa-miR-4770, hsa-miR-4778-3p, hsa-miR-4789-3p, hsa-miR-4790-3p, hsa-miR-4796-3p, hsa-miR-484, hsa-miR-485-5p, hsa-miR-490-5p, hsa-miR-497-5p, hsa-miR-498-5p, hsa-miR-5000-3p, hsa-miR-5001-5p,
hsa-miR-5008-3p, hsa-miR-500a-5p, hsa-miR-500b-3p, hsa-miR-501-3p, hsa-miR-5010-3p, hsa-miR-5011-5p, hsa-miR-502-3p, hsa-miR-503-5p, hsa-miR-504-3p, hsa-miR-5087, hsa-miR-5089-5p, hsa-miR-510-5p, hsa-miR-511-3p, hsa-miR-512-5p, hsa-miR-5187-5p, hsa-miR-5189-3p, hsa-miR-5194, hsa-miR-519a-3p, hsa-miR-519b-3p, hsa-miR-519c-3p, hsa-miR-519d-3p, hsa-miR-520f-3p, hsa-miR-526b-3p, hsa-miR-539-5p, hsa-miR-544b,
hsa-miR-548a-5p, hsa-miR-548ab, hsa-miR-548ac, hsa-miR-548ad-5p, hsa-miR-548ae-5p, hsa-miR-548ag, hsa-miR-548ah-5p, hsa-miR-548ai, hsa-miR-548ak, hsa-miR-548am-5p, hsa-miR-548ap-5p, hsa-miR-548aq-5p, hsa-miR-548ar-5p, hsa-miR-548as-3p, hsa-miR-548as-5p, hsa-miR-548au-5p, hsa-miR-548ay-5p, hsa-miR-548b-5p, hsa-miR-548ba, hsa-miR-548bb-3p, hsa-miR-548bb-5p, hsa-miR-548c-5p, hsa-miR-548d-3p, hsa-miR-548d-5p, hsa-miR-548h-3p,
hsa-miR-548h-5p, hsa-miR-548i, hsa-miR-548j-5p, hsa-miR-548m, hsa-miR-548n, hsa-miR-548o-5p, hsa-miR-548w, hsa-miR-548y, hsa-miR-548z, hsa-miR-5584-5p, hsa-miR-5586-5p, hsa-miR-5587-3p, hsa-miR-559, hsa-miR-562, hsa-miR-5681a, hsa-miR-5691, hsa-miR-5697, hsa-miR-570-5p, hsa-miR-5703, hsa-miR-574-5p, hsa-miR-576-3p, hsa-miR-5787, hsa-miR-606, hsa-miR-6077, hsa-miR-6088,
hsa-miR-6127, hsa-miR-6129, hsa-miR-6130, hsa-miR-6133, hsa-miR-619-5p, hsa-miR-646, hsa-miR-649, hsa-miR-6504-3p, hsa-miR-6504-5p, hsa-miR-6506-5p, hsa-miR-6514-3p, hsa-miR-6514-5p, hsa-miR-6515-5p, hsa-miR-653-3p, hsa-miR-657, hsa-miR-665, hsa-miR-670-3p, hsa-miR-6715a-3p, hsa-miR-6715b-3p, hsa-miR-6728-5p, hsa-miR-6733-3p, hsa-miR-6733-5p, hsa-miR-6734-5p, hsa-miR-6737-3p, hsa-miR-6738-5p,
hsa-miR-6739-5p, hsa-miR-6740-3p, hsa-miR-6760-5p, hsa-miR-6761-5p, hsa-miR-6765-3p, hsa-miR-6769a-3p, hsa-miR-6771-3p, hsa-miR-6772-3p, hsa-miR-6782-5p, hsa-miR-6797-5p, hsa-miR-6799-5p, hsa-miR-6802-5p, hsa-miR-6805-3p, hsa-miR-6807-5p, hsa-miR-6808-5p, hsa-miR-6811-3p, hsa-miR-6815-5p, hsa-miR-6818-5p, hsa-miR-6821-5p, hsa-miR-6829-5p, hsa-miR-6834-5p, hsa-miR-6835-3p, hsa-miR-6838-5p, hsa-miR-6842-3p, hsa-miR-6847-3p,
hsa-miR-6851-5p, hsa-miR-6853-5p, hsa-miR-6857-3p, hsa-miR-6865-5p, hsa-miR-6867-5p, hsa-miR-6870-3p, hsa-miR-6873-5p, hsa-miR-6880-5p, hsa-miR-6882-3p, hsa-miR-6884-5p, hsa-miR-6890-3p, hsa-miR-6893-5p, hsa-miR-7-5p, hsa-miR-7106-5p, hsa-miR-7151-3p, hsa-miR-7157-3p, hsa-miR-7157-5p, hsa-miR-7160-5p, hsa-miR-7515, hsa-miR-762, hsa-miR-766-5p, hsa-miR-767-5p, hsa-miR-7977, hsa-miR-8066, hsa-miR-873-3p,
hsa-miR-873-5p, hsa-miR-877-3p, hsa-miR-892c-5p, hsa-miR-9-5p, hsa-miR-92a-1-5p, hsa-miR-92a-3p, hsa-miR-93-5p, hsa-miR-940, hsa-miR-98-5p
